Myopathy Superpanel (part 1 of 2)
Homo sapiens, PanelApp Australia gene panels (green: diagnostic grade; amber: borderline; red: low evidence)

Parent terms: is a Neurology and neurodevelopmental disorders

Genes on the panel (304):
- CHST14: green, (biallelic; Ehlers-Danlos syndrome, musculocontractural type 1 MIM# 601776) PMID:26373698 PMID:20842734
- TTN: green, (biallelic; dilated cardiomyopathy; Distal myopathy); (biallelic; TTN-related myopathy MONDO:0100175) PMID:38429495 PMID:38982518 | red, (biallelic; Congenital titinopathy; exercise intolerance) PMID:31353864
- PRKAG2: green, (monoallelic; Wolff-Parkinson-White syndrome        194200; Cardiomyopathy, hypertrophic 6        600858) PMID:15766830 PMID:31049239
- PYROXD1: green, (biallelic; Myofibrillar myopathy 8 MONDO:0014993) PMID:30345904 PMID:30515627; (biallelic; Myopathy, myofibrillar, 8, 617258; adult-onset limb girdle muscular dystrophy) PMID:30345904 PMID:30515627
- DYSF: green, (biallelic; Muscular dystrophy, limb-girdle, type 2B 253601; Myopathy, distal, with anterior tibial onset  606768) PMID:32978841 PMID:27602406; (biallelic; Myopathy, distal, with anterior tibial onset, 606768; Miyoshi muscular dystrophy 1, 254130) PMID:23243261; (unknown)
- CPT2: green, (biallelic; CPT II deficiency, myopathic, stress-induced (exercise intolerance and rhabdomyolysis, late onset) 255110)
- COL9A3: amber, (monoallelic; Epiphyseal dysplasia, multiple, 3, with or without myopathy	MIM#600969) PMID:10655510
- PLEC: green, (biallelic; Muscular dystrophy, limb-girdle, autosomal recessive 17 (MIM#613723)) PMID:20624679 PMID:21109228; (biallelic; Muscular dystrophy with epidermolysis bullosa simplex, 226670) PMID:22144912
- MTM1 (myotubularin 1): green, (x-linked; X-linked myotubular myopathy MONDO:0010683) PMID:30232666 PMID:38982518; (x-linked; Myotubular myopathy, X-linked, 310400)
- FKRP (fukutin related protein): green, (biallelic; Muscular dystrophy-dystroglycanopathy (limb-girdle), type C, 5 607155) PMID:27602406 PMID:11592034; (biallelic; Limb-girdle muscular dystrophy; Muscular dystrophy-dystroglycanopathy (congenital with brain and eye anomalies), type) PMID:11592034 PMID:11741828; (biallelic; myopathy caused by variation in FKRP MONDO:0700066) PMID:11592034 PMID:11741828
- MYH7: green, (monoallelic; MYH7-related skeletal myopathy MONDO:0008050) PMID:38982518 PMID:15322983; (monoallelic; Laing distal myopathy (MIM#160500); Scapuloperoneal syndrome, myopathic type (MIM#181430)) PMID:27387980 PMID:20733148
- POPDC3: green, (biallelic; Muscular dystrophy, limb-girdle, autosomal recessive 26, MIM#	618848) PMID:31610034
- ORAI1: green, (monoallelic; Myopathy, tubular aggregate, 2 (MIM#615883)) PMID:31448844; (monoallelic; tubular aggregate myopathy MONDO:0008051) PMID:31448844 PMID:38982518
- KLHL41: green, (biallelic; Nemaline Myopathy 9 (MIM#615731; MONDO:0014326)) PMID:24268659
- SLC25A20: green, (biallelic; Carnitine-acylcarnitine translocase deficiency MIM#212138) PMID:24088670
- CHRND: red, (monoallelic; congenital myopathy MONDO:0019952) PMID:38982518
- DPAGT1: green, (biallelic; tubular aggregate myopathy MONDO:0008051) PMID:38982518 PMID:38443029
- DES: green, (both monoallelic and biallelic (but biallelic mutations cause a more severe disease form); Myofibrillar myopathy 1, MONDO:0011076)
- MYMX: green, (biallelic; Carey-Fineman-Ziter syndrome MONDO:0009700) PMID:35642635
- ATP2A1: green, (biallelic; Brody myopathy, MIM# 601003) PMID:32040565; (biallelic; Brody myopathy 601003) PMID:32040565 | amber, (biallelic; Brody myopathy MIM#601003) PMID:32040565
- KY: green, (biallelic; Myopathy, myofibrillar, 7 (MIM#617114)) PMID:27484770 PMID:27485408
- MEGF10: green, (biallelic; MEGF10-Related Myopathy MONDO:0013731) PMID:22101682 PMID:22371254
- CHRNA1: green, (biallelic; myasthenic syndrome, congenital, 1B, fast-channel MONDO:0012156) PMID:36634413 | amber, (both monoallelic and biallelic; Congenital myopathy MONDO:0019952) PMID:36634413 PMID:38982518
- HADHA: green, (biallelic; LCHAD deficiency MIM#609016; Trifunctional protein deficiency MIM#609015) PMID:25778941 PMID:7811722
- LAMP2: green, (x-linked; Danon disease, MIM# 300257; MONDO:0010281) | amber, (x-linked; Danon disease (MIM#300257)) PMID:27179547 PMID:22541782
- BICD2: green, (monoallelic; distal myopathy MONDO:0018949) PMID:27784775 PMID:28635954
- DHX16: green, (monoallelic; Neuromuscular disease and ocular or auditory anomalies with or without seizures (MIM#618733; MONDO:0032890)) PMID:36211162 PMID:37664979
- GUK1: green, (biallelic; Mitochondrial DNA depletion syndrome 21, MIM# 621071) PMID:39230499
- SPEG: green, (biallelic; Centronuclear myopathy 5, MIM# 615959) PMID:25087613 PMID:30412272
- LMOD3 (leiomodin 3): green, (biallelic; Nemaline myopathy 10 (MIM# 616165; MONDO:0014513)) PMID:25250574 PMID:28815944
- CAV3: green, (monoallelic; Caveolinopathy MONDO:0016146) PMID:38982518 PMID:30174172; (monoallelic; Myopathy, distal, Tateyama type 614321; Rippling muscle disease 2 606072) PMID:26185955; (both monoallelic and biallelic; Muscular dystrophy, limb-girdle, type IC 607801; Rippling muscle disease 606072)
- FOXK2: red, (monoallelic; Myopathy, MONDO:0005336, FOXK2-related) PMID:40410591
- TUBA4A: green, (both monoallelic and biallelic; Congenital myopathy 26, MIM# 621225) PMID:41678358
- DYNC1H1: green, (monoallelic; Spinal muscular atrophy, lower extremity-predominant 1, (MIM#158600; MONDO:0008026)) PMID:25609763
- SOX8: red, (biallelic; Neurodevelopmental disorder (MONDO:0700092), SOX8-related)
- TAMM41: green, (biallelic; Combined oxidative phosphorylation deficiency-56 (COXPD56), MIM#620139) PMID:35321494 PMID:29253589
- CHCHD10: green, (monoallelic; autosomal dominant mitochondrial myopathy with exercise intolerance MONDO:0014532) PMID:30874923 PMID:29112723
- MT-TY: green, (mitochondrial; Mitochondrial disease (MONDO:0044970), MT-TY-related) PMID:11071502 PMID:11756614
- ACTA1: green, (monoallelic; Myopathy, scapulohumeroperoneal	616852) PMID:28606400 PMID:25938801; (both monoallelic and biallelic; Nemaline myopathy 3, autosomal dominant or recessive, MIM# 161800) PMID:19562689 PMID:15236405
- GGPS1: green, (biallelic; Muscular dystrophy, congenital hearing loss, and ovarian insufficiency syndrome, MIM# 619518; Muscular dystrophy) PMID:32403198
- TYMP: red, (biallelic; Mitochondrial DNA depletion syndrome 5 (encephalomyopathic with or without methylmalonic aciduria) 612073) PMID:24199812
- PACSIN3: amber, (biallelic; Congenital myopathy 27, MIM# 621343) PMID:38637313
- FKBP14: green, (biallelic; Ehlers-Danlos syndrome, kyphoscoliotic and deafness type MONDO:0013800) PMID:31132235
- TNNT1: green, (both monoallelic and biallelic; Nemaline myopathy 5 MONDO:0011539; Nemaline myopathy MONDO:0018958) PMID:10952871 PMID:32994279 | amber, (biallelic; Nemaline myopathy 5, Amish type	MIM#605355) PMID:31970803
- GFPT1: green, (biallelic; Myasthenia, congenital, 12, with tubular aggregates MIM#610542; Limb-girdle congenital myasthenic syndrome) PMID:28712002 PMID:29905857
- GOSR2: green, (biallelic; Muscular dystrophy, congenital, with or without seizures, MIM# 620166) PMID:29855340
- MB: green, (monoallelic; Myopathy, sarcoplasmic body MIM#620286) PMID:35527200 PMID:30918256
- MSTO1: green, (both monoallelic and biallelic; Myopathy, mitochondrial, and ataxia (MIM#617675)) PMID:28554942 PMID:28544275
- ITGA7: green, (biallelic; Muscular dystrophy, congenital, due to ITGA7 deficiency, MIM# 613204) PMID:34552617 PMID:9590299
- POMGNT2: green, (unknown); (biallelic; Muscular dystrophy-dystroglycanopathy (congenital with brain and eye anomalies, type A, 8, 614830)
- FASTKD2: green, (biallelic; Combined oxidative phosphorylation deficiency 44 (MIM#618855)) PMID:31944455 PMID:18771761
- SGCB (sarcoglycan beta): green, (biallelic; Muscular dystrophy, limb-girdle, type 2E, 604286)
- CNTN1: amber, (biallelic; Congenital Myopathy 12, Compton-North myopathy (MONDO:0012929; MIM#612540)) PMID:10926398
- MT-TQ: amber, (mitochondrial; Mitochondrial disease (MONDO:0044970), MT-TQ-related) PMID:11171912 PMID:10996779
- JAG2 (jagged canonical Notch ligand 2): green, (biallelic; Muscular dystrophy, limb-girdle, autosomal recessive 27, MIM# 619566; muscular dystrophy) PMID:33861953; (biallelic; muscular dystrophy, limb-girdle, autosomal recessive 27 MONDO:0030456) PMID:33861953
- KCNA1: green, (monoallelic; EA1; Episodic ataxia/myokymia syndrome, 160120) PMID:11026449
- BET1: amber, (biallelic; Muscular dystrophy, congenital, with rapid progression, MIM# 254100) PMID:34779586
- LMNA (lamin A/C): green, (monoallelic; Emery-Dreifuss muscular dystrophy 2, autosomal dominant	(MIM#181350)) PMID:27220833 PMID:23746545; (unknown)
- ANO5 (anoctamin 5): green, (biallelic; Miyoshi muscular dystrophy 3 613319; Muscular dystrophy, limb-girdle, type 2L 611307) PMID:23193613; (biallelic; Muscular dystrophy, limb-girdle, type 2L, 611307; Miyoshi muscular dystrophy 3, 613319) PMID:20096397 PMID:32399949
- TPM3: green, (both monoallelic and biallelic; Congenital myopathy 4A, autosomal dominant (MIM#255310); Congenital myopathy 4B, autosomal recessive (MIM#609284)) PMID:26418456 PMID:18300303
- SUCLA2: green, (biallelic; Mitochondrial DNA depletion syndrome 5 (encephalomyopathic with or without methylmalonic aciduria) 612073) PMID:15877282 PMID:17287286
- ACADM: green, (biallelic; Acyl-CoA dehydrogenase, medium chain, deficiency of 201450; Rhabdomyolysis)
- COMP: amber, (monoallelic; Epiphyseal dysplasia, multiple, 1	MIM#132400) PMID:20508815 PMID:14684695
- INPP4A: green, (biallelic; Neurodevelopmental disorder with growth impairment, quadriparesis, and poor or absent speech, MIM# 621354)
- ETFDH: green, (biallelic; Glutaric acidemia IIC 231680) PMID:17412732 PMID:27038534 | amber, (biallelic; Glutaric acidemia IIC	231680) PMID:17412732
- RXYLT1: green, (biallelic; Muscular dystrophy-dystroglycanopathy (congenital with brain and eye anomalies), type A, 10, MIM# 615041) PMID:23217329 PMID:23519211
- POLG2: green, (monoallelic; Progressive external ophthalmoplegia with mitochondrial DNA deletions, autosomal dominant 4, MIM# 610131) PMID:16685652 PMID:21555342
- TRAPPC2L: red, (biallelic; Encephalopathy, progressive, early-onset, with episodic rhabdomyolysis, 618331) PMID:30120216 PMID:32843486
- KCNJ11: red, (biallelic; Hyperinsulinemic hypoglycemia, familial, 2 MIM#601820)
- MMS19: red, (biallelic; Neurodegenerative disease, MONDO:0005559, MMS19-related) PMID:38411040
- SRPK3: green, (x-linked; Myopathy, MONDO:0005336, digenic SRPK3- and TTN-related) PMID:38429495
- MICU1 (mitochondrial calcium uptake 1): green, (biallelic; Myopathy with extrapyramidal signs, MIM# 615673) PMID:24336167 PMID:29721912
- MT-TF (mitochondrially encoded tRNA phenylalanine): green, (mitochondrial; Mitochondrial disease (MONDO:0044970), MT-TF-related) PMID:14659412 PMID:9771776
- MT-RNR2: red, (mitochondrial; mitochondrial disease MONDO:0044970, MT-RNR2-related) PMID:29233888 PMID:17761147
- AHCY: green, (biallelic; Hypermethioninemia with deficiency of S-adenosylhomocysteine hydrolase MIM#613752) PMID:28779239 PMID:15024124
- CFL2 (cofilin 2): green, (biallelic; Nemaline myopathy 7 (MONDO:0012538; MIM#610687)) PMID:17160903 PMID:22560515
- POMK (protein O-mannose kinase): green, (biallelic; Muscular dystrophy-dystroglycanopathy (congenital with brain and eye anomalies), type A, 12, MIM# 615249; Muscular dystrophy-dystroglycanopathy (limb-girdle), t) PMID:32907597 PMID:31833209 | amber, (biallelic; ?Muscular dystrophy-dystroglycanopathy (limb-girdle) type C, 12, 616094; Muscular dystrophy-dystroglycanopathy (congenital with brain and eye anomalies), type A) PMID:24556084 PMID:24925318
- RYR1: green, (monoallelic; Malignant hyperthermia); (both monoallelic and biallelic; Central core disease (MIM#117000); Minicore myopathy with external ophthalmoplegia (MIM#255320)) PMID:23553484; (monoallelic; {Malignant hyperthermia susceptibility 1} MIM#145600) PMID:20301325; (both monoallelic and biallelic; {Malignant hyperthermia susceptibility 1}, 145600; Central core disease, 117000) PMID:20301325 PMID:23553484; 1 more
- ASCC1: green, (biallelic; Congenital Myopathy - MONDO:0019952) PMID:35838082
- TAFAZZIN: green, (x-linked; Barth syndrome MIM#302060) PMID:26845103
- GBE1: green, (biallelic; Glycogen storage disease IV, MIM# 232500; Polyglucosan body disease, adult form MIM#263570) PMID:8613547 PMID:20301758
- GAA: green, (biallelic; Glycogen storage disease II	232300); (biallelic; Glycogen storage disease II (MIM#232300)) PMID:25103075 PMID:27365701
- PFKM: green, (biallelic; Glycogen storage disease VII, MIM# 232800) PMID:2140573 PMID:8444874 | amber, (biallelic; Glycogen storage disease VII (MIM#232800)) PMID:24427140 PMID:27066546
- MYMK: green, (biallelic; Carey-Fineman-Ziter syndrome MONDO:0009700) PMID:32333597 PMID:30065953
- SVIL: amber, (biallelic; Myofibrillar myopathy 10 (MIM#619040)) PMID:32779703
- COL6A1 (collagen type VI alpha 1 chain): green, (both monoallelic and biallelic (but biallelic mutations cause a more severe disease form); Bethlem myopathy MIM#158810; Ullrich congenital muscular dystrophy MIM#254090) PMID:20301676 PMID:25535305
- TRPV1: amber, (monoallelic; Malignant hyperthermia susceptibility) PMID:29930394 PMID:32471784; (monoallelic; Exertional heat stroke; rhabdomyolysis) PMID:32471784
- TRAPPC11: green, (biallelic; Muscular dystrophy, limb-girdle, type 2S, 615356) PMID:23830518 PMID:26322222; (biallelic; Muscular dystrophy, limb-girdle, autosomal recessive 18 (MIM#615356)) PMID:23830518 PMID:26322222
- ASCC3: green, (biallelic; Intellectual developmental disorder, autosomal recessive 81, MIM# 620700) PMID:35047834 PMID:21937992
- HACD1: green, (biallelic; Congenital myopathy 11 (MIM#619967; MONDO:0019952)) PMID:32426512 PMID:27939133
- TSFM: green, (biallelic; Combined oxidative phosphorylation deficiency 3 610505) PMID:31267352 PMID:17033963
- CACNA1S: green, (monoallelic; Malignant hyperthermia susceptibility type 5; Hypokalemic periodic paralysis, type 1, 170400) PMID:8004673 PMID:11591859; (both monoallelic and biallelic; Congenital myopathy MONDO:0019952) PMID:28012042 PMID:31227654; (monoallelic; {Malignant hyperthermia susceptibility 5} MIM#601887) PMID:20301325; (monoallelic; {Malignant hyperthermia susceptibility 5}, 601887) PMID:20301325 PMID:28011884
- BAG3: green, (monoallelic; Myopathy, myofibrillar, 6 612954) PMID:22734908
- DPM2: amber, (biallelic; Congenital disorder of glycosylation, type Iu, MIM# 615042) PMID:23109149
- STAC3: green, (biallelic; Congenital myopathy 13 (MIM#255995)) PMID:28411587 PMID:28777491; (biallelic; Myopathy, congenital, Baily-Bloch	MIM#255995) PMID:30168660 PMID:32898259
- DST (dystonin): green, (biallelic; Congenital myopathy 29 with contractures, MIM# 621510; Lethal congenital contracture syndrome 12, MIM# 621511)
- ATP6V1A (ATPase H+ transporting V1 subunit A): green, (biallelic; Cutis laxa, autosomal recessive, type IID MIM#617403) PMID:33320377
- LAMA2 (laminin subunit alpha 2): green, (biallelic; Muscular dystrophy, congenital, merosin deficient or partially deficient, MIM# 607855; Muscular dystrophy, limb-girdle, autosomal recessive 23, MIM# 618138) PMID:30055037
- HMGCS1: green, (biallelic; Congenital myopathy 28 with rigid spine, MIM# 621433) PMID:39531736
- MYO18B: green, (biallelic; Klippel-Feil anomaly-myopathy-facial dysmorphism syndrome MONDO:0014689) PMID:25748484 PMID:27858739
- DMD: green, (x-linked; Duchenne muscular dystrophy (MIM#310200); Becker muscular dystrophy (MIM#300376)); (x-linked; Becker muscular dystrophy 300376) PMID:20301298; (x-linked; Duchenne muscular dystrophy 310200; Becker muscular dystrophy 300376) PMID:20301298
- AGL: green, (biallelic; Glycogen storage disease IIIa 232400; Glycogen storage disease IIIb 232400) PMID:20301788
- CCDC78: amber, (monoallelic; Centronuclear Myopathy (MIM#614807; MONDO: 0018947)) PMID:22818856
- CHKB: green, (biallelic; Muscular dystrophy, congenital, megaconial type, MIM# 602541) PMID:21665002 PMID:23692895 | amber, (biallelic; megaconial type congenital muscular dystrophy MONDO:0011246; recurrent rhabdomyolysis) PMID:26782016 PMID:37011121; (biallelic; megaconial type congenital muscular dystrophy MONDO:0011246; CHKB-Related Muscular Dystrophy) PMID:37011121
- HNRNPDL: green, (monoallelic; Muscular dystrophy, limb-girdle, type 1G 609115) PMID:24647604 PMID:31267206
- KLHL40: green, (biallelic; Nemaline myopathy 8, autosomal recessive, MIM# 615348) PMID:23746549
- RBCK1: green, (biallelic; Polyglucosan body myopathy 1 with or without immunodeficiency 615895) PMID:29260357 PMID:29695863
- STIM1: green, (monoallelic; Myopathy, tubular aggregate, 1 (MIM#160565); Stormorken syndrome	(MIM#185070)) PMID:31448844; (monoallelic; tubular aggregate myopathy MONDO:0008051) PMID:38982518 PMID:31448844
- MYH1: amber, (biallelic; rhabdomyolysis, susceptibility to MONDO:0979250, MYH1-related) PMID:33755318 PMID:39687948
- SLC22A5 (solute carrier family 22 member 5): green, (biallelic; Carnitine deficiency, systemic primary 212140) PMID:9916797 PMID:10072434
- SUCLG1 (succinate-CoA ligase GDP/ADP-forming subunit alpha): green, (biallelic; mitochondrial DNA depletion syndrome 9 MONDO:0009504) PMID:30560055 PMID:29217198
- LRIF1: amber, (biallelic; Facioscapulohumeral muscular dystrophy MONDO:0001347) PMID:32467133
- TRIM32: green, (biallelic; Muscular dystrophy, limb-girdle, type 2H, 254110)
- MT-ND2: green, (mitochondrial; Mitochondrial disease (MONDO:0044970), MT-ND2-related) PMID:26258512 PMID:16738010
- DPM3: green, (biallelic; Muscular dystrophy-dystroglycanopathy (limb-girdle), type C, 15	MIM#612937) PMID:19576565 PMID:28803818; (biallelic; Muscular dystrophy-dystroglycanopathy (limb-girdle), type C, 15 , MIM#612937; Muscular dystrophy-dystroglycanopathy (congenital with impaired intellectual devel) PMID:31266720 PMID:28803818
- GYS1: green, (biallelic; Glycogen storage disease 0, muscle 611556) PMID:17928598 PMID:19699667
- ENO3: green, (biallelic; Glycogen storage disease XIII 612932) PMID:11506403 PMID:31741825
- DOK7: green, (biallelic; Myasthenic syndrome, congenital, 10	254300) PMID:31453852 PMID:32360404
- MLIP: green, (biallelic; Myopathy with myalgia, increased serum creatine kinase, and with or without episodic rhabdomyolysis, MIM# 620138) PMID:34581780
- SMDT1: amber, (biallelic; Mitochondrial disease, MONDO:0044970, SMDT1-related) PMID:37454773
- SYNE1: green, (monoallelic; Emery-Dreifuss muscular dystrophy 4, autosomal dominant 612998); (biallelic; Emery-Dreifuss muscular dystrophy 4, autosomal dominant 612998) PMID:27782104 PMID:19542096
- GMPPB (GDP-mannose pyrophosphorylase B): green, (unknown); (biallelic; Muscular dystrophy-dystroglycanopathy (limb-girdle), type C, 14	MIM#615352; Limb myalgia) PMID:28456886 PMID:27874200; (biallelic; Muscular dystrophy-dystroglycanopathy (limb-girdle), type C, 14 615352)
- ISCU: green, (biallelic; Myopathy with lactic acidosis, hereditary, MIM# 255125) PMID:29079705 PMID:18304497
- MT-TG: green, (mitochondrial; Mitochondrial disease (MONDO:0044970), MT-TG-related) PMID:8079988 PMID:9199564
- PNPLA2: green, (biallelic; Neutral lipid storage disease with myopathy	610717) PMID:21544567; (biallelic; Neutral lipid storage disease with myopathy	MIM#610717) PMID:18952067 PMID:25287355
- PGM1: green, (biallelic; Congenital disorder of glycosylation, type It, MIM# 614921) PMID:31563034 PMID:26303607
- KLHL9: amber, (monoallelic; distal myopathy MONDO:0018949) PMID:20554658 PMID:40818927
- SIL1: green, (biallelic; Marinesco-Sjogren syndrome 248800); (biallelic; Marinesco-Sjogren syndrome	(MIM#248800)) PMID:16282977 PMID:24176978
- VPS13A: green, (biallelic; chorea-acanthocytosis MONDO:0008695) PMID:33652783 PMID:20301561
- TIA1: amber, (both monoallelic and biallelic; distal myopathy, Welander type MONDO:0011466) PMID:23401021
- FILIP1: green, (biallelic; Neuromuscular disorder, congenital, with dysmorphic facies, MIM# 620775) PMID:36943452 PMID:37163662
- MYOT: green, (monoallelic; Myopathy, myofibrillar, 3	(MIM#609200)) PMID:30055862 PMID:21336781
- SGCD: green, (biallelic; Muscular dystrophy, limb-girdle, type 2F, 601287)
- PAX7: green, (biallelic; Congenital myopathy 19 (MIM#618578)) PMID:31092906
- BIN1: green, (both monoallelic and biallelic (but biallelic mutations cause a more severe disease form); Centronuclear myopathy 2 (MONDO: 0009709; MIM#255200)) PMID:17676042 PMID:29950440
- B3GNT4: red, (biallelic; Hereditary neurological disease, MONDO:0100545, B3GNT4-related) PMID:41444428
- FKTN: green, (biallelic; Muscular dystrophy-dystroglycanopathy (with brain and eye anomalies), 253800; Muscular dystrophy-dystroglycanopathy (without mental retardation), 613152) PMID:9690476 PMID:19017726; (biallelic; Muscular dystrophy-dystroglycanopathy MONDO:0018276) PMID:9690476 PMID:19017726 | red, (biallelic; Muscular dystrophy-dystroglycanopathy (congenital with brain and eye anomalies), type A, 4 253800; Fukuyama congenital muscular dystrophy)
- MYBPC1: green, (monoallelic; Congenital Myopathy 16 (MIM#618524)) PMID:31264822 PMID:31025394
- ABHD5: green, (biallelic; Dorfman-Chanarin disease MONDO:0010155) PMID:31883530
- DNAJB6: green, (unknown); (monoallelic; Muscular dystrophy, limb-girdle, type 1E, 603511) PMID:26847086 PMID:26338452
- CRPPA (CDP-L-ribitol pyrophosphorylase A): green, (biallelic; Muscular dystrophy-dystroglycanopathy (limb-girdle), type C, 7, 616052) PMID:23390185 PMID:30060766; (biallelic; Muscular dystrophy-dystroglycanopathy (congenital with brain and eye anomalies), type A, 7, MIM# 614643; Muscular dystrophy-dystroglycanopathy (limb-girdle), ty) PMID:22522421 PMID:23217329
- MAN2B1: green, (biallelic; Alpha-mannosidosis MONDO:0009561) PMID:20301570
- WSB2: green, (biallelic; Luo-Agrawal neurodevelopmental syndrome, MIM# 621552)
- FLAD1 (flavin adenine dinucleotide synthetase 1): green, (biallelic; Lipid storage myopathy due to flavin adenine dinucleotide synthetase deficiency MIM#255100) PMID:34454814 PMID:34718578
- B4GAT1 (beta-1,4-glucuronyltransferase 1): green, (biallelic; Muscular dystrophy-dystroglycanopathy (congenital with brain and eye anomalies), type A, 13 MIM# 615287) PMID:23359570 PMID:23877401
